Decreased Cardiac Stroke Volume MP:0011952
Mus musculus, Enrichr library MGI Mammalian Phenotype Level 4 2024

Set type: genes associated with a phenotype
Resource: http://www.informatics.jax.org/

Genes (25):
Rbm20 Fam120b Lrig3 Nek1 Myh6 Tph1 Cela2a Cldn12 Nkx2-5 Klk1 Dnase1l2 Des Zdhhc16 Gipc1 Mgat1 Ppp1r13l Synm Ptpn11 Mdc1 Dmd Xrcc5 Alpk3 Cdk5rap3 Mybpc3 Asxl3
